Organism: Mus musculus
Source: Enrichr library Allen Brain Atlas
Set type: genes expressed above or below the brain average in a brain structure
Resource: http://www.brain-map.org/

Up-regulated or higher (379):
Mxd3, MAGEA11, Clcn1, Tlr1, Pcbp3, Pbx3, Rnasel, Rab8a, Cdkn1b, Mettl27, Prpf4b, Sema3c, CXORF23, Rac2, Syt10, Lrp8, Eya3, Phf2, C3ORF18, Otx1, Adhfe1, Upf3b, Cemip2, Abcb11, Nup205,
Lmln, H1f3, Tjp1, Tfcp2l1, Dcx, C2ORF57, Cyp20a1, Efna4, Arid1a, Med11, Tmem91, Sp8, Lonrf3, Ms4a13, Pcdha9, Sntg2, Adra1a, Ccr4, Gata1, S1pr3, Nup214, Cd300ld, Fam20c, C1d, Rusc1,
Sack1b, Sertad4, Hus1, Ciao2a, Tnf, Trdn, Gpr141, Zbtb7c, Gabrr2, Bard1, Stxbp3, Foxn4, Tmpo, Lama3, Wdfy1, Pigl, Hdac5, Il1b, Yes1, Brms1, C10ORF2, Polr2c, Patl1, Inppl1, Panx1,
Itga1, Gpr149, Map3k1, Gnai3, Snapc2, Rad17, Tceal7, Ctbs, Lrp2, Prdm1, Clvs1, Rab31, Aldob, Slco4c1, Dock5, Tph1, Ctdsp1, Il20rb, Col24a1, Adamts19, Radil, Smarca4, Xrcc3, Cacng5, Ipo13,
Rinl, Cdh4, Kdm6a, Snx24, Sestd1, Chsy1, Abcd3, Pcdhga10, Snai3, Npc1l1, Gatc, Pcdha6, Neu4, Sh3bp4, Gprc5b, Gpr19, Epo, CXORF66, Capn6, Lmnb2, Smarcad1, Pdlim5, Vipr2, Amigo1, Cd79b,
Dmrt1, Smyd1, Pcdha4, Syvn1, Arhgap31, Ncapg2, Ppm1j, Art1, Dclk2, Dmrta1, Filip1l, Agbl2, Entpd8, Npffr2, Dact1, Pkhd1l1, Gcnt1, ZNF274, Gpsm1, Uhrf2, Nmb, Slc12a1, Snapc5, Scgn, Qrfp,
Ppfibp1, Insyn2a, C4ORF17, Zfp516, Phc2, Alox15, Bend7, Zfp287, Tmem39b, Zbtb40, ZNF267, Rhcg, Ift74, Cdhr1, Pcdha10, Clca2, Hoxa10, Trim24, Alx4, Tmem131l, Ccdc88a, Prokr2, Zfat, Gnrh1, Vsig2,
Plcb2, C15ORF41, Lrfn3, Mcub, Cask, Pcdhga9, Kcnh5, Bpifb6, CALML5, Chrna10, Adamts5, Cd300a, Camsap3, Pitpnm3, Eml5, Ptbp1, C1ORF185, Kank3, Mael, Zbtb12, Slpi, Rassf8, Senp7, Gucy2f, Ydjc,
Htr7, Lcn6, Ghdc, Chic2, Asb7, Ift27, Kdelr2, Pacsin2, C6ORF118, C16ORF95, Amhr2, Rasa2, Epha3, Igsf3, Eomes, Macrod2, Hat1, Nup107, Cpsf4, Klk9, Rbm44, Pnma5, Lgr6, Itga6, ZNF205,
Lgr5, Clcn7, Dpp4, Efcab5, Pds5b, Zbtb5, Ahrr, Ano6, Cln6, Dock10, C15ORF39, Nsd2, Zswim6, Kcnk5, Tab1, Pcdhb5, Tent4b, Ccna2, ZNF595, C11ORF96, Crb1, Cep170, Lgr4, Kdm6b, Msl3,
Incenp, Slc22a3, C3ORF17, Trat1, Ntn3, Wiz, Tlr2, Metap1d, Ankrd23, Prss27, Serinc5, Or10v1, Haus6, Syk, Lrch2, Ablim3, Sos2, Tgm6, Ehf, Tbx6, Ankrd1, Ugt2a1, Gngt1, Ccdc57, Pglyrp3,
Mdh1b, Rgr, Bub1b, Top2b, Gbp5, Figla, Gng4, Inhba, Ubd, Tm7sf3, Pusl1, Fgf4, ZNF799, Cic, Pkp1, Tnpo1, Tmprss15, Sfmbt1, Ankrd42, Pcdhb8, Nphp1, Ctbp2, Ptger2, Alg8, Crx,
Sall1, Slc12a9, Apold1, Bmp2k, Il6, Zfp583, Mcm7, Kif2a, Gpr61, Mto1, Abt1, Tafa3, Cr2, Il1rn, Mapkbp1, Acvr2b, Prrx1, Ptprh, Fam184a, Sox4, Myocd, Bmp10, C1qtnf6, Nfatc3, Cimap1c,
Myo1g, Csn3, Batf2, Sox9, Csdc2, Pelo, C1ORF52, Tshz1, Runx1t1, Heyl, Ctnna3, Uba7, Trpm1, Dlx2, Gngt2, Bpifa2, Kif26a, C2ORF73, Fcrla, Pgap1, Rfx1, Sarnp, Slc22a14, Cpa6, C11ORF85,
Plekha2, Pax6, Gata5, Shkbp1, Pcdh18, Selp, Spag11b, Grip2, E2f5, Prim1, Piwil2, Pou3f4, Plin1, Tnfrsf8, Ube2e3, Arx, Zfp202, Dnmt1, Gabrr1, Dclre1c, VN1R4, Apc, Scaf11, Kcnb2, Phf6,
C11ORF84, Dll1, Ankfn1, Fancl

Down-regulated or lower (387):
Uchl1, Kdm4d, Rpl26, Resp18, Gramd1a, Suclg1, Pak3, Hmx3, Acsm3, Cacna2d3, Slc29a1, Eml6, Fzr1, Abhd15, Ctsb, Kctd10, Msl1, Gltp, Nap1l2, Efemp2, Taf13, Fam89b, Abhd14b, Pcyox1, Mrps35,
Rabac1, Ppa1, Rabl2, Syngr3, Pgm2l1, Tsc22d4, Glrb, Atp5mc3, Ciao1, ZNF665, Exosc4, Uhmk1, Enpp5, Cpeb2, Lynx1, Creb3l3, Ndn, Fam98c, Rnf115, Ints9, Pvalb, Pcbd2, Ears2, Ak8, Vti1b,
Folr2, Aldh18a1, Mus81, Stmn4, Lypd6b, Pstpip2, Trabd, Scnn1g, Mpnd, Entpd6, Tmem50b, Syt13, Tmem219, Gast, Dctn2, C4ORF50, Aire, E2f6, Adgrl2, Dbnl, Brd8, Cd1d1, Chrna4, Shisa2, Acot13,
Plaat3, Znrf4, Agrn, Kazn, Reep5, KIAA0020, Gps1, Sdk1, Il33, Padi6, Ankrd33, Zswim1, Chga, Ntan1, Gtf3c2, Atp5if1, Atp8a2, Calb1, Gpr37, Ankrd28, Sncg, Rab27b, Asl, Nectin2, Cabp7,
Tnfrsf12a, Myc, Hspb7, Lrrc52, Med29, Polr2m, Pllp, Zfyve19, Emcn, Serping1, Cd83, Ctps1, Btd, Atp4a, fh, Pafah1b1, Hcrtr1, Ghitm, Slbp, Ddx52, Flt3, Ndufa6, Nit2, Etfa, Magee1,
Cmtm4, Lamb2, Armc9, Atp5po, Hectd2, Osbpl6, Sez6l2, Mycbpap, Rpp40, Npdc1, Entpd1, Adamts2, Mcrip2, Hdac8, Chlsn, Kank4, Slc25a11, Ndufs8, Mtmr10, Cyp26b1, Ripply3, C12ORF10, Ywhaz, Ntrk1, Ets1,
Slc38a4, Rela, Nefh, Acsl1, Rps28, Vdac3, Gfra1, Emx1, Nus1, Pou2af1, Mrpl20, Lonp2, Zfp341, Notch4, Syt3, KIAA0391, Hcn2, Jund, Olfml2b, Tmem186, Clic6, Map4k2, Nr3c1, Arl6ip4, Bloc1s1,
Psmc1, Tbcb, Picalm, Fcgr2b, Tm2d3, Rbms3, Fgl1, Anapc4, Aldh1l1, Cdkal1, Bex3, Scn1a, Magel2, Crlf2, Dctd, Iqsec1, Nefl, Gnpat, Agrp, Ndufb8, CCT8L2, Fam199x, Kifc2, B4galt3, Mul1,
Zscan22, Rpl24, Rps21, Lamtor2, Ywhaq, Impg1, F3, Kif22, Gpr137, Hspb8, Lmo7, Mid1, Ptchd3, Entpd3, Ankrd13d, Sst, Tbc1d7, Mark4, Cox7a2l, Nmnat2, Zfp521, Morc1, Htr2c, Alas1, C21ORF59,
Lmna, Atg4b, Zfp263, Rnh1, Mrpl35, Ccdc137, Ephb2, Slc39a14, Irf9, Ddit4l, Shmt1, Plin5, Slc35h1, Wnt2b, Crat, Mdfi, Mif, Col15a1, Septin10, Eif4a3, Loxl3, Tmed4, Fstl1, Ecel1, Stmn3,
Entrep1, Rab30, Gnas, Tmeff1, Elmod1, Atl3, Megf11, Rps24, Grin3a, Mttp, Uchl5, Hapln4, Pnpo, Erp44, Omg, Kcnj16, Hax1, Mdh2, Mmaa, Or4m1, Creb3l1, Pdcl3, Ndufv2, Klc2, Cyp26a1,
Fgf13, Mgarp, Trim3, Rhbdd1, Glra2, Specc1, Mfap2, Mlana, Sntn, KIAA1244, Arl6ip5, Hspd1, Washc1, Tfcp2, Slc24a2, Endod1, Adamts3, Hoxc9, Mki67, Sfn, Mapk9, PIH1D3, Cct8, Hpca, Dnali1,
Nfkbie, Ccdc28a, Psmd4, Ywhab, Ankmy2, Aspg, Ccdc136, Fam20b, Ush1c, Slc4a2, Gas1, E2f1, Pdlim2, Stk32a, Syt2, Eef1g, LOC100130301, Il17b, Nmrk2, Myo1c, Rps15, Cnr1, Foxl1, Grk2, Ube2a,
Ldlr, Commd5, Kifap3, Eef2, Dip2a, Tppp3, Cox7a2, Sft2d2, Hoxd9, Hgsnat, Dgkq, Slc35b2, Orc3, Fbln1, Tat, Adam23, Lmbr1l, Rrp12, Dnajb12, Mrps31, Vwa1, Akr7a5, ACSM2A, Phospho2, Isca1,
Kcnab1, Hmox2, Hnf1b, Frmd5, Zfp423, Nme2, Bcl2l2, Dync1li1, Slc25a33, Coq7, Wnt1, Htr1b, Dnaja2, Fam149a, Glo1, Mblac2, Mfsd6, Tapt1, Smarca2, Gng3, Rap1gap, Spint1, Arr3, Klf7, Vps28,
Eml2, Ankrd24, Trim28, A1bg, Gpr108, Prdx5, Ogfod1, Ywhah, Gas6, Foxb1, Slc27a2, Sirt3

Gene set: Accessory olfactory bulb
